Organism: Homo sapiens
Source: miEAA, NPInter mature

microRNAs (24):
- hsa-miR-155-3p
- hsa-miR-21-3p
- hsa-miR-217-5p
- hsa-miR-29a-5p
- hsa-miR-29b-2-5p
- hsa-miR-30b-3p
- hsa-miR-30d-3p
- hsa-miR-30e-3p
- hsa-miR-3167
- hsa-miR-330-3p
- hsa-miR-331-3p
- hsa-miR-338-3p
- hsa-miR-339-5p
- hsa-miR-346
- hsa-miR-34c-5p
- hsa-miR-449a
- hsa-miR-449b-3p
- hsa-miR-488-3p
- hsa-miR-500b-5p
- hsa-miR-506-3p
- hsa-miR-532-3p
- hsa-miR-665
- hsa-miR-6835-3p
- hsa-miR-876-5p

microRNA set: LINC00674
